Set: Epicept NP-1
Species: Homo sapiens
Database: Harmonizome dataset DrugBank Drug Targets
Link: http://www.drugbank.ca/drugs/DB05492
Set type: drug
Association: protein-drug associations by manual literature curation
Measurement: association by literature curation

Genes (12):
ADRA1A, ADRA1B, ADRA1D, ADRA2A, ADRA2B, ADRA2C, HRH1, HTR2A, HTR2B, HTR2C, OPRL1, OPRM1
